interleukin-15 receptor complex
Canis lupus familiaris, Gene Ontology annotations

A protein complex that binds interleukin-15 (IL-15) and that consists of, at a minimum, an interleukin, an alpha, beta and gamma chain as well as optional additional kinase subunits. The alpha chain is unique to binds IL-15 while it shares the beta chain with the IL-2 receptor and the cytokine receptor common gamma chain with multiple interleukin receptors.

Identifier: GO:1905543
Synonyms: IL-15 receptor complex; IL-15-receptor complex; IL15 receptor complex; IL15-receptor complex; interleukin-15-receptor complex
Parent terms: is a signaling receptor complex
Aspect: cellular component
Evidence codes: IEA electronic annotation

Genes annotated directly (3):
- IL15 (interleukin 15): part of, IEA
- IL2RB (interleukin 2 receptor subunit beta): part of, IEA
- IL2RG (interleukin 2 receptor subunit gamma): part of, IEA
